Organism: Drosophila melanogaster
Source: TransmiR v3, ChIP-seq

Level 1: binding at a predicted promoter (134):
- dme-bantam
- dme-let-7
- dme-mir-100
- dme-mir-1001
- dme-mir-1003
- dme-mir-1005
- dme-mir-1006
- dme-mir-1007
- dme-mir-1009
- dme-mir-1010
- dme-mir-1012
- dme-mir-1013
- dme-mir-1015
- dme-mir-1016
- dme-mir-11182
- dme-mir-12
- dme-mir-125
- dme-mir-14
- dme-mir-184
- dme-mir-193
- dme-mir-2281
- dme-mir-2282
- dme-mir-2283
- dme-mir-2491
- dme-mir-2492
- dme-mir-2494
- dme-mir-2496
- dme-mir-2497
- dme-mir-2498
- dme-mir-2500
- dme-mir-252
- dme-mir-2535b
- dme-mir-276a
- dme-mir-279
- dme-mir-281-1
- dme-mir-281-2
- dme-mir-282
- dme-mir-283
- dme-mir-284
- dme-mir-2a-1
- dme-mir-2a-2
- dme-mir-2b-1
- dme-mir-2b-2
- dme-mir-304
- dme-mir-306
- dme-mir-307a
- dme-mir-308
- dme-mir-310
- dme-mir-311
- dme-mir-312
- dme-mir-313
- dme-mir-317
- dme-mir-33
- dme-mir-3641
- dme-mir-3642
- dme-mir-3643
- dme-mir-3644
- dme-mir-3645
- dme-mir-375
- dme-mir-4913
- dme-mir-4914
- dme-mir-4919
- dme-mir-4940
- dme-mir-4942
- dme-mir-4943
- dme-mir-4944
- dme-mir-4948
- dme-mir-4949
- dme-mir-4951
- dme-mir-4952
- dme-mir-4953
- dme-mir-4954
- dme-mir-4955
- dme-mir-4956
- dme-mir-4957
- dme-mir-4958
- dme-mir-4959
- dme-mir-4960
- dme-mir-4961
- dme-mir-4962
- dme-mir-4964
- dme-mir-4967
- dme-mir-4968
- dme-mir-4969
- dme-mir-4970
- dme-mir-4971
- dme-mir-4972
- dme-mir-4974
- dme-mir-4975
- dme-mir-4977
- dme-mir-4978
- dme-mir-4980
- dme-mir-4981
- dme-mir-4984
- dme-mir-4985
- dme-mir-4987
- dme-mir-7
- dme-mir-79
- dme-mir-8
- dme-mir-87
- dme-mir-92a
- dme-mir-92b
- dme-mir-9370
- dme-mir-9371
- dme-mir-9372
- dme-mir-9373
- dme-mir-9374
- dme-mir-9376
- dme-mir-9377
- dme-mir-9378
- dme-mir-9379
- dme-mir-9380
- dme-mir-9382
- dme-mir-9383
- dme-mir-9384
- dme-mir-9388
- dme-mir-965
- dme-mir-966
- dme-mir-967
- dme-mir-970
- dme-mir-980
- dme-mir-986
- dme-mir-987
- dme-mir-988
- dme-mir-989
- dme-mir-991
- dme-mir-992
- dme-mir-995
- dme-mir-996
- dme-mir-999
- dme-mir-9b
- dme-mir-9c
- dme-mir-iab-4
- dme-mir-iab-8

Transcription factor: abd-A (abdominal A)
